# GTEx Bladder 20-29 vs 40-49

Organism: Homo sapiens
Source: Enrichr library GTEx Aging Signatures 2021
Set type: genes differentially expressed between older and younger samples
Resource: https://gtexportal.org/

Up-regulated or higher (250):
AADACL2, AADACL3, ACTC1, ACTG1P23, AHCYP2, ALLC, APCDD1L, APCDD1L-DT, AQP2, ARMS2, ASPN, ATP5F1CP1, AZGP1P1, BEST2, BMP10, BOD1L2, BPIFB2, BRI3BPP1, BTBD18, CALCA, CALHM3, CCDC190, CDH17, CEACAM5, CELA2A,
CELA3A, CELA3B, CHRDL2, CHRM3, CHRM3-AS1, CLPS, CNGA3, COMP, CPA1, CPB2, CROCCP4, CRP, CSN3, CSRP3, CT66, CTAG1A, CTNNA3, CTRB1, CTRB2, CTXN1, CYP21A1P, CYP2A7, DCAF12L1, DCAF12L2, DCD,
DEFA4, DES, DMRTB1, ECRG4, EMX2OS, EXD1, F2, FATE1, FGA, FGB, FGG, FGL1, FLNC, FOXE3, FRMD7, GABRA5, GAGE10, GATD3, GLB1L3, GLIPR1L2, GLP2R, GOLGA8O, GP2, GPRACR, GRIN2A,
GTF2A1L, HAND1, HCRT, HNF1A, HNRNPCP6, HOXC-AS1, HOXC-AS2, HSFX1, HSPB3, HSPB7, ICOSLG, IP6K3, ISL2, ITLN1, ITLN2, ITPK1-AS1, KHSRPP1, KLF17, KLHL38, KRT24, KRT32, KRT4, LDHC, LIN28B, LINC00163,
LINC00165, LINC00462, LINC00494, LINC00658, LINC00994, LINC01013, LINC01275, LINC01340, LINC01447, LINC01498, LINC01799, LINC01931, LINC02078, LINC02679, LINC02749, LINC02763, LINC02805, LIPC-AS1, LOC100420864, LOC100421122, LOC100421622, LOC100506281, LOC101926892, LOC101927143, LOC101928372,
LOC101928932, LOC101929106, LOC105369203, LOC105370854, LOC105374114, LOC112267871, LOC345471, LOC441907, LOC93429, LOXHD1, LRRC15, MAPRE3-AS1, MAPT, MGAM2, MIMT1, MORN5, MTCO1P28, MTCO3P43, MTND6P3, MYF6, MYH6, MYO18B, NANOS1, NEURL1, NEUROD2,
NEUROG3, NIBAN1, NPIPB9, NPY6RP, NT5DC3, NUDT19P5, OR1H1P, OR1L3, OR1Q1, OR51B4, OR52V1P, OR52W1, OR6E1P, OR7A5, ORM1, OTC, PCDH10-DT, PCP4, PFN2-AS1, PGBP, PGM5-AS1, PKD1P5, PNCK, PNLIP, PNLIPRP1,
PNLIPRP2, POLR3DP1, POTEG, PPM1AP1, PPP1R2B, PRLHR, PRPF38AP2, PRSS1, PRSS2, PSME2P3, PTCHD4, PTH, RBFOX3, REG1A, REG1B, RN7SL76P, RNU1-36P, RNU6-30P, RNVU1-32, RPL10P7, RPL12P10, RPL34P10, RPL5P5, RPL6P28, RPL7AP20,
RPL7AP53, RPL7P38, RPS15AP29, RPS9P3, RTL3, RTP1, S100A7, SCGB1D2, SEPHS1P6, SLC26A9, SLC28A1, SLC30A8, SLC39A12, SLC6A15, SLC6A19, SLC8A2, SLURP2, SMC2-DT, SMPX, SOX1-OT, SPAM1, SPATA31E1, SPATA4, STAB2, STC2,
STON1-GTF2A1L, STUM, SUMO2P15, SUN3, SYNM, TACR2, TAS2R3, TBC1D3F, TBX20, TERLR1, TEX19, TM4SF20, TSPAN19, TTC29, TUBB8P11, TYRP1, UNC13C, VN1R87P, VWC2, WFDC10B, WIPF3, XIRP2, XIST, ZAN, ZFP91P1

Down-regulated or lower (250):
ADAMDEC1, ADAMTS18, ADAMTS19-AS1, ALDH1A2, ALOX12P2, ANKRD33, ANO4, AQP3, ASTL, ATP8A2, AXDND1, BCORP1, BMP5, BRINP3, C10orf55, C2orf72, CAPNS2, CAV3, CBY2, CCL22, CCR4, CD2, CD3D, CD3E, CD3G,
CD40LG, CD5, CD8B2, CDH12, CKMT1A, CLEC12B, CLVS2, COL11A1, COL22A1, COL26A1, COL6A4P1, COL6A5, COL9A1, CPA5, CPNE4, CREG2, CRH, CRTAM, CSMD3, CXCR4, CXCR6, CYP24A1, CYP2S1, CYP2W1, DLGAP1,
DLX6, DMBX1, DNAH5, DNAJC22, DTHD1, DUSP2, DUSP4, EDAR, EFNB3, EPHA5-AS1, ESM1, FADS6, FAM135B, FASLG, FDCSP, FIGNL2-DT, FMR1-AS1, FOXI1, FOXJ1, FOXQ1, FZD10, FZD10-AS1, GABRQ, GALNT5, GDA,
GDF15, GLDC, GPR15, GPR158, GPR25, GRID2, GRIN1, GSTM1, GUSBP3, GYG2P1, GZMK, HAPLN1, HHIP, HOXC13-AS, HSD17B2, HTR1D, HTR2C, IL1A, IL1RAPL2, IL21-AS1, IL7R, ISM2, KCNA3, KCNH5, KCNK17,
KCNN1, KLRB1, KLRC1, KLRC3, KRT17, KRT42P, KRT7, LCE1B, LCK, LECT2, LEF1, LHX8, LINC00200, LINC00402, LINC00668, LINC00939, LINC00943, LINC01612, LINC01629, LINC01806, LINC02266, LINC02607, LIPN, LNCOG, LOC100420580,
LOC101928797, LOC101928978, LOC102723996, LOC105372990, LOC105377267, LOC642484, LPA, LRFN2, LRRC3B, LTK, LUZP2, LY6D, LY9, MADD-AS1, MCOLN3, MIR2052HG, MIR31HG, MPHOSPH10P3, MSI1, MXRA5Y, MYL10, NDNF, NDP, NELL2, NLRP6,
NOTO, NOTUM, NPFFR2, NPIPB15, NPPC, NR2E1, NR4A1AS, NRG1, NUGGC, OLR1, OR3A2, OVOS2P, P2RY10, PAGE5, PAK5, PAX7, PCDH11X, PGBDF, PGLYRP2, PLA2G4E, PLPPR4, PLPPR5, POU6F2, PRAC1, PRAC2,
PRB3, PRDM1, PRKCQ, PRLR, PROK1, PTPRR, RBFOX1, RD3L, RETREG1-AS1, RIPPLY3, RLN2, RNF157, ROR1-AS1, RPL17P25, RPS6P9, RTP5, SALL1, SALL3, SCGB3A1, SCHLAP1, SCML4, SEC14L4, SGCZ, SH2D1A, SH2D2A,
SHH, SIAH3, SIGLEC12, SIRPG, SLC27A6, SLC6A11, SLITRK1, SMPDL3B, SNTG1, SPAG17, SPINK2, SRD5A2, TACR3, TAF5LP1, TAFA4, TASL, TBC1D3L, TBX21, TDO2, TEDC2-AS1, THEMIS, TMEM132E, TMEM156, TMEM191C, TMEM196,
TMEM200C, TMEM92, TMPRSS11E, TMSB4Y, TNFSF11, TOX3, TRAT1, TRPA1, UBASH3A, UGT2B11, UGT2B15, UGT2B28, USH1G, VSTM2A, VSTM2A-OT1, VWDE, WFDC5, WNT4, XDH, XKR5, XKR9, ZFY, ZNF503-AS1, ZNF730, ZNF80
